Organism: Homo sapiens
Source: Enrichr library Rummagene transcription factors
Set type: gene sets mined from supplementary tables of open-access papers
Resource: https://rummagene.com/

Genes (22):
- DIS3 (DIS3 exosome endoribonuclease and 3'-5' exoribonuclease)
- ARHGAP21 (Rho GTPase activating protein 21)
- RPL38 (ribosomal protein L38)
- UBA1 (ubiquitin like modifier activating enzyme 1)
- NME2 (NME/NM23 nucleoside diphosphate kinase 2)
- LDHA (lactate dehydrogenase A)
- NME1 (NME/NM23 nucleoside diphosphate kinase 1)
- NME1-NME2 (NME1-NME2 readthrough)
- PPA1 (inorganic pyrophosphatase 1)
- SIM2 (SIM bHLH transcription factor 2)
- IPO11 (importin 11)
- ISYNA1 (inositol-3-phosphate synthase 1)
- SSBP1 (single stranded DNA binding protein 1)
- XRCC6 (X-ray repair cross complementing 6)
- HAT1 (histone acetyltransferase 1)
- UBR4 (ubiquitin protein ligase E3 component n-recognin 4)
- EIF5A2 (eukaryotic translation initiation factor 5A2)
- TXN (thioredoxin)
- ABCE1 (ATP binding cassette subfamily E member 1)
- ETV3 (ETS variant transcription factor 3)
- A1CF (APOBEC1 complementation factor)
- NME2P1 (NME2 pseudogene 1)

Gene set: PMC3568013-1471-2105-13-128-S6.xls-NME2-Unnamed 15 NME2
Study: PMC3568013
